Organism: Homo sapiens
Source: Enrichr library Rummagene kinases
Set type: gene sets mined from supplementary tables of open-access papers
Resource: https://rummagene.com/

Genes (186):
ABCC5, ABHD4, ACD, ARHGAP11A, ARHGAP19, ASF1B, ATAD5, AURKB, BLM, BORA, BTBD3, BTG1, BTG2, BUB1B, CASP8AP2, CASTOR1, CCDC150, CCDC34, CCNA2, CDC20, CDC45, CDC7, CDCA5, CDCA7, CDK1,
CENPA, CENPM, CENPU, CEP128, CEP72, CFL2, CIT, CPAP, CROT, CTBP2, CTDSPL2, DDX11, DDX11L8, DDX12P, DDX39A, DEK, DESI2, DLGAP5, DNAJB9, DNAJC16, DNMT1, DSCC1, DUSP5, DUT, EFNA1,
EXO1, EXOSC8, FEZ2, FIGNL1, FKBP14, FRMD4B, G2E3, GABARAPL1, GABARAPL3, GBP1, GBP2, GBP3, GINS1, GINS2, GSN, GSTCD, H4C1, H4C11, H4C12, H4C13, H4C14, H4C15, H4C16, H4C2, H4C3,
H4C4, H4C5, H4C6, H4C8, H4C9, HAUS4, HELLS, HJURP, HNRNPC, HNRNPCL1, HNRNPCL2, HNRNPCL4, IL6R, INCENP, ITPKC, KCTD21, KDM7A, KIF15, KIF4A, KIF4B, KLHL29, LAMC1, LIMK2, LMBR1L, LRRCC1,
LURAP1L, LYPD3, LYRM7, MAD2L1, MARCKS, MCM2, MCM3, MCM5, MCMBP, MIS18BP1, MLH1, MND1, MPZL3, MRPS27, MTHFD1, NASP, NCAPG, NDC1, NEIL3, NEK10, NEK2, NMRK1, ORC1, OSBPL1A, PAQR4,
PARPBP, PBK, PDCD4, PIMREG, PLK1, PLK2, PMCH, PMCHL1, PMCHL2, POC1A, POLD1, POLD3, POLE2, PPT2, PRIM1, PSMC3IP, RBL1, RECQL4, RFC5, RFWD3, RMI2, RNASEH2A, RNASEL, RRM2, SAC3D1,
SACK1D, SC5D, SECISBP2L, SENP1, SERINC1, SGO1, SOX9, SPDL1, SSRP1, STIL, STX3, SUV39H2, TBC1D31, TDP1, TEDC1, TGFBR2, THRB, TICRR, TM2D1, TMEM40, TNFSF9, TP53INP2, TRIP13, TSPAN31, TTF2,
TYMS, TYRO3, USP1, WDR76, YPEL5, ZBTB34, ZGRF1, ZNF217, ZNF267, ZNF277, ZWINT

Set: PMC6461973-41416 2019 397 MOESM12 ESM.xls-Table S4-Table S4 List Of Differentially Expressed Genes After TYRO3 Knockdown Adjusted P-Value 0 05 Ilog2 FC I 0 58 TYRO3
Study: PMC6461973
